TRRAP (Homo sapiens): relations recorded in MSigDB transcription factor motif sets

TRRAP has its expression controlled by HMX1; MAZ; NKX2-1; SP1.